# CD86

Organism: Homo sapiens
Source: miEAA, miRTarBase mature

microRNAs (20):
hsa-miR-4768-5p, hsa-miR-4753-3p, hsa-miR-8055, hsa-miR-8081, hsa-miR-6809-3p, hsa-miR-6817-3p, hsa-miR-124-3p, hsa-miR-130b-5p, hsa-miR-7114-5p, hsa-miR-3691-5p, hsa-miR-376c-5p, hsa-miR-4752, hsa-miR-8056, hsa-miR-6833-3p, hsa-miR-6873-3p, hsa-miR-7110-3p, hsa-miR-496, hsa-miR-376b-5p, hsa-miR-3156-5p, hsa-miR-6869-5p
